Curated Gene Ontology annotations of one organism
Evidence codes: ISS sequence or structural similarity

host cell cytoplasm (cellular component, GO:0030430)
- N (Nucleoprotein): located in, ISS

Organism: Rinderpest virus (strain kuwait 82/1)
